Cell type: Glutamatergic neuron, Cerebellum, Medulloblastoma
Species: Mus musculus
Database: CellMarker 2.0
Cell Ontology: CL:0000679
Papers: Single-cell Transcriptomics in Medulloblastoma Reveals Tumor-Initiating Progenitors and Oncogenic Cascades during Tumorigenesis and Relapse. Cancer cell 2019 (PMID 31474569)
Tissue: Cerebellum
Condition: Medulloblastoma

Marker genes (3):
- Hoxa3 (homeobox A3): experiment (PMID 31474569)
- Hoxb2 (homeobox B2): experiment (PMID 31474569)
- Mroh2a (maestro heat-like repeat family member 2A): experiment (PMID 31474569)
